Transcription factor: Zfp384 (zinc finger protein 384)
Species: Mus musculus
Database: TransmiR v3, ChIP-seq

Level 1: binding at a predicted promoter (348):
mmu-let-7a-2, mmu-let-7e, mmu-let-7g, mmu-let-7i, mmu-mir-100, mmu-mir-101c, mmu-mir-103-2, mmu-mir-107, mmu-mir-10a, mmu-mir-10b, mmu-mir-1192, mmu-mir-1195, mmu-mir-1198, mmu-mir-12180, mmu-mir-12181, mmu-mir-12184, mmu-mir-12186, mmu-mir-12187, mmu-mir-12188, mmu-mir-12191, mmu-mir-12193, mmu-mir-12194, mmu-mir-12196, mmu-mir-12197, mmu-mir-12201,
mmu-mir-12202, mmu-mir-12203, mmu-mir-12205, mmu-mir-12206, mmu-mir-124-1, mmu-mir-124-2, mmu-mir-124-3, mmu-mir-1249, mmu-mir-1258, mmu-mir-125a, mmu-mir-125b-1, mmu-mir-125b-2, mmu-mir-126a, mmu-mir-126b, mmu-mir-1271, mmu-mir-128-2, mmu-mir-129-2, mmu-mir-129b, mmu-mir-130a, mmu-mir-130c, mmu-mir-135a-1, mmu-mir-135b, mmu-mir-138-2, mmu-mir-141, mmu-mir-142a,
mmu-mir-142b, mmu-mir-146b, mmu-mir-149, mmu-mir-151, mmu-mir-153, mmu-mir-15a, mmu-mir-16-1, mmu-mir-1843a, mmu-mir-1843b, mmu-mir-185, mmu-mir-187, mmu-mir-1892, mmu-mir-1893, mmu-mir-1894, mmu-mir-1900, mmu-mir-1902, mmu-mir-1907, mmu-mir-1928, mmu-mir-1929, mmu-mir-1932, mmu-mir-1936, mmu-mir-1938, mmu-mir-193b, mmu-mir-1945, mmu-mir-1946a,
mmu-mir-1946b, mmu-mir-1955, mmu-mir-1956, mmu-mir-195a, mmu-mir-1960, mmu-mir-1966, mmu-mir-1970b, mmu-mir-1970c, mmu-mir-1982, mmu-mir-199b, mmu-mir-1b, mmu-mir-200c, mmu-mir-203b, mmu-mir-204, mmu-mir-210, mmu-mir-218-2, mmu-mir-21a, mmu-mir-21c, mmu-mir-23a, mmu-mir-24-2, mmu-mir-26a-1, mmu-mir-26b, mmu-mir-27a, mmu-mir-29b-2, mmu-mir-29c,
mmu-mir-301a, mmu-mir-3057, mmu-mir-3058, mmu-mir-3064, mmu-mir-3067, mmu-mir-3069, mmu-mir-3077, mmu-mir-3078, mmu-mir-3079, mmu-mir-3081, mmu-mir-3083b, mmu-mir-3084-2, mmu-mir-3086, mmu-mir-3091, mmu-mir-3092, mmu-mir-3097, mmu-mir-3098, mmu-mir-30c-1, mmu-mir-30e, mmu-mir-3104, mmu-mir-3110, mmu-mir-3112, mmu-mir-3154, mmu-mir-32, mmu-mir-322,
mmu-mir-33, mmu-mir-331, mmu-mir-338, mmu-mir-339, mmu-mir-340, mmu-mir-342, mmu-mir-3470a, mmu-mir-3473a, mmu-mir-3473c, mmu-mir-3473g, mmu-mir-34b, mmu-mir-34c, mmu-mir-351, mmu-mir-3535, mmu-mir-3569, mmu-mir-361, mmu-mir-365-1, mmu-mir-383, mmu-mir-3965, mmu-mir-3967, mmu-mir-3971, mmu-mir-497a, mmu-mir-503, mmu-mir-5098, mmu-mir-5101,
mmu-mir-5103, mmu-mir-5104b, mmu-mir-5106, mmu-mir-5107, mmu-mir-5116, mmu-mir-5118, mmu-mir-5119, mmu-mir-5121, mmu-mir-5124a, mmu-mir-5126, mmu-mir-5128, mmu-mir-5131, mmu-mir-5132, mmu-mir-5134, mmu-mir-5135, mmu-mir-5615-1, mmu-mir-5616, mmu-mir-5618, mmu-mir-5620, mmu-mir-5621, mmu-mir-5623, mmu-mir-5627, mmu-mir-5709, mmu-mir-5710, mmu-mir-598,
mmu-mir-615, mmu-mir-6236, mmu-mir-6244, mmu-mir-6353, mmu-mir-6360, mmu-mir-6367, mmu-mir-6369, mmu-mir-6374, mmu-mir-6376, mmu-mir-6387, mmu-mir-6398, mmu-mir-6403, mmu-mir-6405, mmu-mir-6409, mmu-mir-6414, mmu-mir-6516, mmu-mir-652, mmu-mir-6538, mmu-mir-6539, mmu-mir-669n, mmu-mir-670, mmu-mir-676, mmu-mir-6769b, mmu-mir-684-2, mmu-mir-687,
mmu-mir-688, mmu-mir-6896, mmu-mir-6897, mmu-mir-6898, mmu-mir-6901, mmu-mir-6903, mmu-mir-6904, mmu-mir-6908, mmu-mir-6910, mmu-mir-6911, mmu-mir-6914, mmu-mir-6915, mmu-mir-6917, mmu-mir-692-3, mmu-mir-6920, mmu-mir-6921, mmu-mir-6922, mmu-mir-6924, mmu-mir-6925, mmu-mir-6929, mmu-mir-6930, mmu-mir-6936, mmu-mir-6939, mmu-mir-6940, mmu-mir-6941,
mmu-mir-6942, mmu-mir-6943, mmu-mir-6944, mmu-mir-6945, mmu-mir-695, mmu-mir-6951, mmu-mir-6953, mmu-mir-6955, mmu-mir-6962, mmu-mir-6965, mmu-mir-6970, mmu-mir-6971, mmu-mir-6973a, mmu-mir-6974, mmu-mir-6975, mmu-mir-6976, mmu-mir-6977, mmu-mir-6978, mmu-mir-6979, mmu-mir-6980, mmu-mir-6981, mmu-mir-6989, mmu-mir-6990, mmu-mir-6991, mmu-mir-6993,
mmu-mir-6994, mmu-mir-6995, mmu-mir-6996, mmu-mir-6999, mmu-mir-7000, mmu-mir-7001, mmu-mir-7005, mmu-mir-7006, mmu-mir-7008, mmu-mir-701, mmu-mir-7011, mmu-mir-7012, mmu-mir-7021, mmu-mir-7022, mmu-mir-7023, mmu-mir-7025, mmu-mir-7026, mmu-mir-7027, mmu-mir-7029, mmu-mir-7030, mmu-mir-7033, mmu-mir-7034, mmu-mir-7035, mmu-mir-7036a, mmu-mir-7038,
mmu-mir-7039, mmu-mir-704, mmu-mir-7044, mmu-mir-7049, mmu-mir-7053, mmu-mir-7054, mmu-mir-7055, mmu-mir-7059, mmu-mir-706, mmu-mir-7060, mmu-mir-7063, mmu-mir-7069, mmu-mir-7077, mmu-mir-7078, mmu-mir-7080, mmu-mir-7085, mmu-mir-7087, mmu-mir-7088, mmu-mir-7090, mmu-mir-7092, mmu-mir-7115, mmu-mir-7118, mmu-mir-713, mmu-mir-718, mmu-mir-721,
mmu-mir-7212, mmu-mir-7219, mmu-mir-7226, mmu-mir-7229, mmu-mir-7231, mmu-mir-7237, mmu-mir-7239, mmu-mir-7240, mmu-mir-7243, mmu-mir-7578, mmu-mir-761, mmu-mir-762, mmu-mir-7648, mmu-mir-7653, mmu-mir-7654, mmu-mir-7658, mmu-mir-7659, mmu-mir-7661, mmu-mir-7664, mmu-mir-7670, mmu-mir-7672, mmu-mir-7675, mmu-mir-7676-1, mmu-mir-7687, mmu-mir-7a-1,
mmu-mir-7b, mmu-mir-804, mmu-mir-8091, mmu-mir-8093, mmu-mir-8094, mmu-mir-8097, mmu-mir-8100, mmu-mir-8101, mmu-mir-8102, mmu-mir-8104, mmu-mir-8105, mmu-mir-8106, mmu-mir-8107, mmu-mir-8108, mmu-mir-8109, mmu-mir-8111, mmu-mir-8112, mmu-mir-8119, mmu-mir-8120, mmu-mir-9-2, mmu-mir-9-3, mmu-mir-935, mmu-mir-99b

Level 2: binding at a promoter supported by high-throughput data (343):
mmu-let-7a-1, mmu-let-7d, mmu-let-7f-1, mmu-mir-101a, mmu-mir-101b, mmu-mir-103-1, mmu-mir-106a, mmu-mir-1190, mmu-mir-1191a, mmu-mir-1199, mmu-mir-1224, mmu-mir-128-1, mmu-mir-1306, mmu-mir-133a-1, mmu-mir-139, mmu-mir-140, mmu-mir-147, mmu-mir-148b, mmu-mir-152, mmu-mir-155, mmu-mir-15b, mmu-mir-16-2, mmu-mir-1668, mmu-mir-17, mmu-mir-181a-2,
mmu-mir-181b-2, mmu-mir-1839, mmu-mir-186, mmu-mir-188, mmu-mir-1896, mmu-mir-1898, mmu-mir-18a, mmu-mir-18b, mmu-mir-1903, mmu-mir-1927, mmu-mir-1930, mmu-mir-1931, mmu-mir-1934, mmu-mir-193a, mmu-mir-1943, mmu-mir-1947, mmu-mir-1948, mmu-mir-1950, mmu-mir-1951, mmu-mir-1958, mmu-mir-1962, mmu-mir-1963, mmu-mir-1967, mmu-mir-196a-2, mmu-mir-1981,
mmu-mir-1983, mmu-mir-199a-2, mmu-mir-19a, mmu-mir-19b-1, mmu-mir-19b-2, mmu-mir-1a-2, mmu-mir-203, mmu-mir-207, mmu-mir-20a, mmu-mir-20b, mmu-mir-214, mmu-mir-219b, mmu-mir-21b, mmu-mir-22, mmu-mir-224, mmu-mir-23b, mmu-mir-24-1, mmu-mir-27b, mmu-mir-28a, mmu-mir-28c, mmu-mir-297a-2, mmu-mir-297a-3, mmu-mir-297a-4, mmu-mir-297b, mmu-mir-297c,
mmu-mir-302a, mmu-mir-302b, mmu-mir-302c, mmu-mir-302d, mmu-mir-3060, mmu-mir-3061, mmu-mir-3062, mmu-mir-3063, mmu-mir-3066, mmu-mir-3068, mmu-mir-3084-1, mmu-mir-3087, mmu-mir-3088, mmu-mir-3094, mmu-mir-3095, mmu-mir-31, mmu-mir-3101, mmu-mir-3103, mmu-mir-3108, mmu-mir-320, mmu-mir-326, mmu-mir-343, mmu-mir-344i, mmu-mir-3473d, mmu-mir-3473e,
mmu-mir-3474, mmu-mir-350, mmu-mir-3547, mmu-mir-3572, mmu-mir-3618, mmu-mir-362, mmu-mir-363, mmu-mir-367, mmu-mir-378a, mmu-mir-423, mmu-mir-449a, mmu-mir-449b, mmu-mir-449c, mmu-mir-452, mmu-mir-466a, mmu-mir-466b-1, mmu-mir-466b-2, mmu-mir-466b-3, mmu-mir-466b-4, mmu-mir-466b-5, mmu-mir-466b-6, mmu-mir-466b-7, mmu-mir-466b-8, mmu-mir-466c-1, mmu-mir-466c-2,
mmu-mir-466c-3, mmu-mir-466d, mmu-mir-466e, mmu-mir-466f-1, mmu-mir-466f-2, mmu-mir-466f-3, mmu-mir-466g, mmu-mir-466h, mmu-mir-466l, mmu-mir-466m, mmu-mir-466n, mmu-mir-466o, mmu-mir-466p, mmu-mir-467a-1, mmu-mir-467a-10, mmu-mir-467a-2, mmu-mir-467a-3, mmu-mir-467a-4, mmu-mir-467a-5, mmu-mir-467a-6, mmu-mir-467a-7, mmu-mir-467a-8, mmu-mir-467a-9, mmu-mir-467b, mmu-mir-467c,
mmu-mir-467d, mmu-mir-467e, mmu-mir-486a, mmu-mir-486b, mmu-mir-489, mmu-mir-491, mmu-mir-499, mmu-mir-500, mmu-mir-501, mmu-mir-5046, mmu-mir-5113, mmu-mir-5122, mmu-mir-5125, mmu-mir-5129, mmu-mir-5133, mmu-mir-532, mmu-mir-551b, mmu-mir-5617, mmu-mir-5619, mmu-mir-5622, mmu-mir-5624, mmu-mir-5625, mmu-mir-592, mmu-mir-6241, mmu-mir-6336,
mmu-mir-6359, mmu-mir-6391, mmu-mir-6392, mmu-mir-6399, mmu-mir-6400, mmu-mir-6407, mmu-mir-6418, mmu-mir-653, mmu-mir-6541, mmu-mir-664, mmu-mir-669a-1, mmu-mir-669a-10, mmu-mir-669a-11, mmu-mir-669a-12, mmu-mir-669a-2, mmu-mir-669a-3, mmu-mir-669a-4, mmu-mir-669a-5, mmu-mir-669a-6, mmu-mir-669a-7, mmu-mir-669a-8, mmu-mir-669a-9, mmu-mir-669b, mmu-mir-669c, mmu-mir-669d,
mmu-mir-669d-2, mmu-mir-669e, mmu-mir-669f, mmu-mir-669g, mmu-mir-669h, mmu-mir-669i, mmu-mir-669j, mmu-mir-669k, mmu-mir-669l, mmu-mir-669m-1, mmu-mir-669m-2, mmu-mir-669o, mmu-mir-669p-1, mmu-mir-669p-2, mmu-mir-677, mmu-mir-678, mmu-mir-681, mmu-mir-686, mmu-mir-690, mmu-mir-6900, mmu-mir-6905, mmu-mir-6906, mmu-mir-6907, mmu-mir-6909, mmu-mir-6912,
mmu-mir-6913, mmu-mir-6916, mmu-mir-6918, mmu-mir-692-1, mmu-mir-6928, mmu-mir-693, mmu-mir-6931, mmu-mir-6932, mmu-mir-6933, mmu-mir-6934, mmu-mir-6938, mmu-mir-694, mmu-mir-6946, mmu-mir-6947, mmu-mir-6948, mmu-mir-6950, mmu-mir-6952, mmu-mir-6954, mmu-mir-6956, mmu-mir-6958, mmu-mir-6959, mmu-mir-6964, mmu-mir-6966, mmu-mir-6967-1, mmu-mir-6967-2,
mmu-mir-6968, mmu-mir-697, mmu-mir-6973b, mmu-mir-698, mmu-mir-6983, mmu-mir-6984, mmu-mir-6985, mmu-mir-6986, mmu-mir-6988, mmu-mir-6992, mmu-mir-6997, mmu-mir-6998, mmu-mir-700, mmu-mir-7002, mmu-mir-7003, mmu-mir-7004, mmu-mir-7007, mmu-mir-7009, mmu-mir-7010, mmu-mir-7013, mmu-mir-7015, mmu-mir-7016, mmu-mir-7017, mmu-mir-7019, mmu-mir-702,
mmu-mir-7020, mmu-mir-7024, mmu-mir-7028, mmu-mir-7031, mmu-mir-7032, mmu-mir-7036b, mmu-mir-7037, mmu-mir-7042, mmu-mir-7043, mmu-mir-7045, mmu-mir-7046, mmu-mir-7056, mmu-mir-7057, mmu-mir-7061, mmu-mir-7064, mmu-mir-7067, mmu-mir-7068, mmu-mir-7070, mmu-mir-7071, mmu-mir-7073, mmu-mir-7074, mmu-mir-7075, mmu-mir-7079, mmu-mir-7081, mmu-mir-7082,
mmu-mir-7083, mmu-mir-7084, mmu-mir-7089, mmu-mir-709, mmu-mir-7116, mmu-mir-7117, mmu-mir-7119, mmu-mir-719, mmu-mir-7225, mmu-mir-7236, mmu-mir-744, mmu-mir-760, mmu-mir-7647, mmu-mir-7650, mmu-mir-7651, mmu-mir-7655, mmu-mir-7657, mmu-mir-7660, mmu-mir-7662, mmu-mir-7663, mmu-mir-7665, mmu-mir-7666, mmu-mir-7667, mmu-mir-7668, mmu-mir-7669,
mmu-mir-7674, mmu-mir-7677, mmu-mir-7679, mmu-mir-8090, mmu-mir-8092, mmu-mir-8095, mmu-mir-8098, mmu-mir-8103, mmu-mir-8118, mmu-mir-872, mmu-mir-873a, mmu-mir-874, mmu-mir-876, mmu-mir-877, mmu-mir-879, mmu-mir-92a-1, mmu-mir-92a-2, mmu-mir-9768
